GO term: skeletal muscle tissue development
Species: Gallus gallus
Database: Gene Ontology annotations
Description: The developmental sequence of events leading to the formation of adult skeletal muscle tissue. The main events are: the fusion of myoblasts to form myotubes that increase in size by further fusion to them of myoblasts, the formation of myofibrils within their cytoplasm and the establishment of functional neuromuscular junctions with motor neurons. At this stage they can be regarded as mature muscle fibers.
Identifier: GO:0007519
Parent terms: is a striated muscle tissue development; part of skeletal muscle organ development
Child terms with annotated genes: branchiomeric skeletal muscle development (1); skeletal muscle cell differentiation (12); skeletal muscle tissue growth (4); skeletal muscle fiber development (9)
Aspect: biological process
Evidence codes: IBA biological aspect of ancestor; IEA electronic annotation; IEP expression pattern; IMP mutant phenotype; ISS sequence or structural similarity; TAS traceable author statement

Genes annotated directly (10):
- MSC (musculin): involved in, IBA
- MSTN (myostatin): involved in, IEP PMID:16870219; IBA
- ANKRD1 (ankyrin repeat domain 1): involved in, IMP (occurs in skeletal muscle myoblast) PMID:24644428
- DMD (dystrophin): involved in, IBA
- MYLPF (myosin light chain, phosphorylatable, fast skeletal muscle): involved in, ISS; IBA
- TGFB2 (transforming growth factor beta 2): involved in, TAS PMID:15828015; IEP PMID:16870219
- MYOZ1 (myozenin 1): involved in, IBA; IEA
- MYOZ2 (myozenin 2): involved in, IBA; IEA
- FOXP2 (forkhead box P2): involved in, IBA
- BVES (blood vessel epicardial substance): involved in, IEA; ISS

Genes annotated directly: involved in, IEA (5):
SVIL CCNT2 SIX5 CFLAR VPS54

Further genes annotated to more specific terms (23):
ACTA1, ACTN1, AMBRA1, BBS5, CHRNA1, CHRND, CNTNAP1, DLL1, KLHL40, LEMD2, LMOD3, MEGF10, MUSTN1, MYF5, MYF6, MYLK2, MYOD1, MYOG, MYORG, MYORGL, PAX7, SELENON, TCF21
